Mnat1
Mus musculus, miEAA, miRTarBase mature

microRNAs (6):
mmu-miR-3103-3p, mmu-miR-186-5p, mmu-miR-188-3p, mmu-miR-5110, mmu-miR-3057-3p, mmu-miR-703
